Cowden syndrome 7
Rattus norvegicus, Rat Genome Database disease ontology annotations

A Cowden syndrome that has material basis in heterozygous mutation in the SEC23B gene on chromosome 20p11.

Identifier: DOID:0081003
Synonyms: CWS7
Parent terms: is a autosomal dominant disease; is a Cowden syndrome
Evidence codes: ISO sequence orthology

Genes annotated directly (1):
- Sec23b (SEC23 B, COPII component): ISO from OMIM; ISO from ClinVar PMID:19561605
